Disease: immune-complex glomerulonephritis
Species: Mus musculus
Database: Rat Genome Database disease ontology annotations
Identifier: DOID:4784
Parent terms: is a glomerulonephritis
Evidence codes: IMP mutant phenotype

Genes annotated directly (1):
- Mir146 (microRNA 146): IMP PMID:31666653
